Module: small GTPase mediated signal transduction (M215)
Species: Homo sapiens
Database: Blood transcription modules (Li and others, 2014)

Genes (16):
ARAP1, ARHGAP15, ARHGAP25, ARHGAP30, ARHGAP4, ARHGAP45, ARHGAP9, ARHGDIA, ARHGDIB, FGD3, GMIP, RAC2, RHOG, RHOH, TAGAP, VAV1
